# GOBP_POSITIVE_REGULATION_OF_NEUROBLAST_PROLIFERATION

Organism: Homo sapiens
Source: MSigDB 2026.2.Hs, GO biological process

positive regulation of neuroblast proliferation

Members (13):
DRD2, KDM1A, SMARCD3, CX3CR1, NOTCH1, CX3CL1, DISC1, ZNF335, WDR62, CTNNB1, VEGFA, DCT, FZD3

Exact source: GO:0002052
